# B cells, Heart

Organism: Homo sapiens
Source: singleCellBase
Tissue: Heart

Markers, PMID 31589297 (3):
CD37 IGLL5 MS4A1

Papers: Cell atlas of the foetal Human heart and implications for autoimmune-mediated congenital heart block
